# HMG20B (high mobility group 20B)

Organism: Homo sapiens
Source: ChEA3 tissue library, hematopoietic
Content: genes co-expressed with the factor in samples of this tissue

Co-expressed genes (300):
TMEM259, TELO2, RALY, FBXL19, PKN1, U2AF2, ANAPC2, INPPL1, NELFB, SF3A2, AKT1, PPP6R1, DPP7, SDF4, ABHD17A, ZNF598, MTA1, CSNK1G2, DCAF15, FBXW5, ABHD16B, KLF16, CAPN15, CLCN7, NOP53,
MYO1G, HNRNPL, TMEM102, LMF2, GNB2, HDAC10, CEP131, CCDC106, CLASRP, PTBP1, MAZ, SCRIB, DGKZ, PRR12, ARHGDIA, ARHGAP45, SSBP4, NEURL4, DAZAP1, GRK2, SCAF1, CORO1B, ERF, LRCH4, PFKL,
CLPTM1, PCSK4, ZNF768, HNRNPUL1, NDOR1, PPP1R9B, PIEZO1, TSC22D4, SF1, SNRNP70, EEF2, USF2, TRAF7, BTBD2, PRRC2A, PPP1R12C, SLC38A10, SUN2, CIC, ZDHHC8, ACADVL, HSF1, TBC1D9B, ATXN2L, SLC75A1,
RP11-958N24.1, MAN2B1, INTS1, PARP10, KHSRP, ACTN4, PNPLA6, TP53I13, ZNF865, ARHGAP4, ESRRA, DOT1L, REXO1, ZBTB12, TLE5, KIFC2, SENP3, CSK, LENG8, MAF1, RAB5C, UNC13D, NCOR2, STRN4, ARHGEF1,
DVL1, GJD3, RHOT2, UBALD1, FBRS, PNPLA2, MGAT4B, KCNAB2, RPS2, PPAN-P2RY11, IMPDH1, PFN1, CHPF2, ARHGEF2, PKD1P1, DNM2, NACC1, PCNX3, CHTF8, RP11-1212A22.1, CYBA, INO80E, KDM5C, RECQL4, SLC52A2,
CENPB, TRIM28, ANXA6, EIF4A1, CHD3, ZNF316, SBNO2, EIF4H, RPS2P5, MTA2, IDH2, USP20, ATP6AP1, ATP13A1, BAG6, LRFN4, GANAB, USP19, RBM42, ARFGAP1, RAB35, APH1A, NUP210, SBF1, DLST,
RP11-5A19.5, CICP14, MAPK8IP3, IRAK1, SCYL1, CARD9, CAPN1, SNAPC2, SRRT, AJM1, YKT6, ARHGEF18, SYMPK, RPS6KA4, SEC61A1, SLC4A2, PBX2, ACAP3, CFL1, ATXN7L3, OSBPL5, DDX54, RASAL3, SART1, MIB2,
RTEL1-TNFRSF6B, P4HB, LRRC45, MAP7D1, HNRNPUL2-BSCL2, FURIN, CLEC11A, DGCR2, FZR1, FPGS, CCAR2, TGFB1, ARHGAP33, LMNB2, TACC3, NSMF, GNAI2, CDC37, ZNF777, GNB1, NRROS, RAB40C, PSMD3, TNRC18, PRPF19,
SLC2A4RG, ZNF219, SRRM2, GSDMD, AGPAT2, KLHL17, SIPA1, LIMD2, MYH9, ZMIZ2, PLEKHM2, ADAT3, GRAMD4, ZNF787, SH3BP1, ILF3, EIF5A, UBE2M, HGS, CPSF1, RPL10A, AP3D1, RP11-343C2.11, CALM3, PGAP6,
ACIN1, SMARCB1, SREBF2, SREBF1, LZTS2, WDR1, ELK1, LPCAT1, PTPN23, FAAP100, GSK3A, TMEM129, ATAD3A, HNRNPA0, NOP9, FLNA, STAC3, LRRC24, CYC1, RASGRP2, TYK2, NUMA1, AP5Z1, MAP3K11, DUS3L,
PRELID1, FBRSL1, LAMP1, PPP6R2, ZNF512B, HNRNPM, CTC-281F24.5, CNOT3, MARK2, PDIA3, NUCB1, FLII, UPF1, CHTF18, GMIP, PHRF1, OGFR, SH3BP5L, PLXNB2, CCDC188, ZYX, ABCD1, CORO1A, H2AX, NAPRT,
PLXND1, CTB-50L17.10, ARF5, NPEPL1, NCLN, RPL26, EVA1B, FUT7, UNC93B1, LSM14B, UBTF, SLC26A1, PCYT2, LEMD2, CDC50A, AMDHD2, UBE2S, SPATA2L, SPI1, ATF6B, IKBKG, ZC3H7B, EDC4, H1-10, DDX39B
